# PIM2 (Pim-2 proto-oncogene, serine/threonine kinase)

Organism: Homo sapiens
Source: KEA3, mentha library
Content: binding partners from mentha

Interacting proteins (21):
ATXN1, BAD, CENATAC, CLK4, CUTC, FBH1, GPKOW, GSK3B, HNRNPH3, HSP90AA1, HSP90AB1, IKBKG, MDM2, NDUFB8, NUP98, PPIL2, PRCC, RPL21, TIMM13, TOE1, ZNF821
